# HuR (ELAVL1) binds and stabilizes mRNA

Organism: Homo sapiens
Source: miEAA, miRPathDB Reactome mature

microRNAs (8):
hsa-miR-125a-5p hsa-miR-145-5p hsa-miR-148a-3p hsa-miR-17-3p hsa-miR-29b-3p hsa-miR-374a-3p hsa-miR-6772-3p hsa-miR-767-3p
